Organism: Mus musculus
Source: miEAA, GO Annotations indirect mature

microRNAs (94):
mmu-let-7b-5p, mmu-miR-103-3p, mmu-miR-105, mmu-miR-107-3p, mmu-miR-10a-5p, mmu-miR-10b-5p, mmu-miR-1192, mmu-miR-1195, mmu-miR-1199-5p, mmu-miR-124-3p, mmu-miR-129-1-3p, mmu-miR-129-2-3p, mmu-miR-129-5p, mmu-miR-136-5p, mmu-miR-149-5p, mmu-miR-150-5p, mmu-miR-15a-5p, mmu-miR-15b-5p, mmu-miR-16-5p, mmu-miR-17-5p, mmu-miR-181a-5p, mmu-miR-1896, mmu-miR-18a-5p, mmu-miR-18b-5p, mmu-miR-1906,
mmu-miR-1907, mmu-miR-190a-5p, mmu-miR-193a-3p, mmu-miR-193b-3p, mmu-miR-1955-5p, mmu-miR-195a-5p, mmu-miR-1971, mmu-miR-1981-5p, mmu-miR-19b-3p, mmu-miR-200a-3p, mmu-miR-200b-3p, mmu-miR-214-3p, mmu-miR-223-3p, mmu-miR-24-3p, mmu-miR-26a-5p, mmu-miR-290a-5p, mmu-miR-291a-3p, mmu-miR-292a-5p, mmu-miR-294-3p, mmu-miR-295-3p, mmu-miR-297a-5p, mmu-miR-298-5p, mmu-miR-301b-3p, mmu-miR-302a-3p, mmu-miR-302b-3p,
mmu-miR-302d-3p, mmu-miR-3073a-5p, mmu-miR-3082-5p, mmu-miR-3089-5p, mmu-miR-3090-3p, mmu-miR-30e-5p, mmu-miR-3110-5p, mmu-miR-322-5p, mmu-miR-324-3p, mmu-miR-325-3p, mmu-miR-339-5p, mmu-miR-340-5p, mmu-miR-343, mmu-miR-3473b, mmu-miR-34b-5p, mmu-miR-362-5p, mmu-miR-378a-3p, mmu-miR-425-5p, mmu-miR-466a-3p, mmu-miR-466d-3p, mmu-miR-466d-5p, mmu-miR-466i-5p, mmu-miR-466k, mmu-miR-466l-5p, mmu-miR-466m-3p,
mmu-miR-466o-3p, mmu-miR-495-3p, mmu-miR-497a-5p, mmu-miR-504-5p, mmu-miR-5101, mmu-miR-5123, mmu-miR-5125, mmu-miR-5127, mmu-miR-541-5p, mmu-miR-546, mmu-miR-653-5p, mmu-miR-703, mmu-miR-706, mmu-miR-709, mmu-miR-758-3p, mmu-miR-761, mmu-miR-764-5p, mmu-miR-7b-5p, mmu-miR-9-5p

microRNA set: kinesin complex (GO:0005871)
